HP_DILATATION_OF_RENAL_CALICES
Homo sapiens, MSigDB 2026.2.Hs, Human Phenotype Ontology

Dilatation of renal calices. An abnormal enlargement of the renal calices, the system of ducts of the kidney that collect urine. [https://orcid.org/0009-0006-4530-3154]

Exact source: HP:0100581

Members (8):
- POLR3A (RNA polymerase III subunit A)
- WAC (WW domain containing adaptor with coiled-coil)
- KMT2A (lysine methyltransferase 2A)
- EYA1 (EYA transcriptional coactivator and phosphatase 1)
- TM2D3 (TM2 domain containing 3)
- SIX5 (SIX homeobox 5)
- SIX1 (SIX homeobox 1)
- EMILIN1 (elastin microfibril interfacer 1)
